Organism: Rattus norvegicus
Source: Rat Genome Database disease ontology annotations
Evidence codes: ISO sequence orthology

Genes annotated directly (1):
- Ptpn11 (protein tyrosine phosphatase, non-receptor type 11): ISO from OMIM; ISO from ClinVar PMID:11704759; ISO PMID:12058348; 3 more

Disease: Noonan syndrome with multiple lentigines 1
A Noonan syndrome with multiple lentigines that has material basis in heterozygous mutation in the PTPN11 gene on chromosome 12q24.
Identifier: DOID:0080548
Synonyms: LEOPARD syndrome 1; LPRD1
Parent terms: is a Noonan syndrome with multiple lentigines
